Organism: Canis lupus familiaris
Source: Gene Ontology annotations
Aspect: biological process
Evidence codes: IBA biological aspect of ancestor; IEA electronic annotation

Genes annotated directly (3):
- MMUT (methylmalonyl-CoA mutase): involved in, IBA
- NUDT7 (nudix hydrolase 7): involved in, IEA
- NUDT8 (nudix hydrolase 8): involved in, IEA

GO term: propionyl-CoA catabolic process
The chemical reactions and pathways resulting in the breakdown of propionyl-CoA.
Identifier: GO:1902859
Synonyms: propionyl-CoA breakdown; propionyl-CoA catabolism; propionyl-CoA degradation
Parent terms: is a fatty-acyl-CoA catabolic process; is a propionyl-CoA metabolic process
